Disease: Multiple Organ Failure
Species: Homo sapiens
Database: Comparative Toxicogenomics Database
Identifier: MESH:D009102

Marker or mechanism genes (6):
- ALOX5 (arachidonate 5-lipoxygenase): PMID 15241586
- HMGB1 (high mobility group box 1): PMID 19265175
- LBP (lipopolysaccharide binding protein): PMID 22167001
- MMP9 (matrix metallopeptidase 9): PMID 15259001
- TNF (tumor necrosis factor): PMID 10890648, 9696492
- XDH (xanthine dehydrogenase): PMID 26968635

Therapeutic target genes (2):
- IL10 (interleukin 10): PMID 10479408
- SST (somatostatin): PMID 15834315
